# CpG ODN 1826

Organism: Homo sapiens
Source: Harmonizome dataset CTD Gene-Chemical Interactions
Set type: chemical
Association: gene-chemical associations by manual literature curation
Measurement: association by literature curation

Genes (13):
- CD86 (CD86 molecule)
- ICAM1 (intercellular adhesion molecule 1)
- IL10 (interleukin 10)
- IL12A (interleukin 12A)
- IL12B (interleukin 12B)
- IL6 (interleukin 6)
- ITGAX (integrin subunit alpha X)
- NFKB1 (nuclear factor kappa B subunit 1)
- NFKB2 (nuclear factor kappa B subunit 2)
- RELA (RELA proto-oncogene, NF-kB subunit)
- SDC1 (syndecan 1)
- TLR9 (toll like receptor 9)
- TNF (tumor necrosis factor)

Link: http://ctdbase.org/detail.go?type=chem&acc=C423449
